microRNA set: GO0004812 aminoacyl trna ligase activity
Species: Mus musculus
Database: miEAA, miRWalk GO mature

microRNAs (7):
- mmu-miR-425-5p
- mmu-miR-541-5p
- mmu-miR-15a-5p
- mmu-miR-340-5p
- mmu-miR-30e-5p
- mmu-miR-7b-5p
- mmu-miR-297a-5p
